Organism: Homo sapiens
Source: ChEA3 tissue library, prostate
Content: genes co-expressed with the factor in samples of this tissue

Co-expressed genes (300):
RP13-512J5.1 AC090958.5 ACMSD C3orf86P GHRL CCRL2 SP140 STAT4 GPR55 NT5C1B RP11-694I15.7 ZKSCAN7 RP11-690I21.3 GPAA1P2 AC007389.1 UCN LYG1 ZMYND10 ESPNL HOXD1 AC213203.1 GRIP2 M1AP RPSAP18 RPL23AP32
RP11-301M17.1 ASPRV1 ANKRD18DP PJVK OXER1 RPL23AP18 RFX8 CXCR2P1 HOXD3 TMEM81 CLEC4F MATN3 ZNF860 CCR3 FTOP1 NLRC4 MAP10 RP11-134G8.6 GJC2 ARHGEF33 AC006011.4 SSUH2 NPR1 DOK1 NDUFAF4P3
LEFTY2 AC144568.4 KCNK2 POMC HOXD4 ANKRD53 LCT XXCOS-LUCA11.5 ADGRF3 AC092798.2 AC093162.5 NONOP2 CPO KLHDC8A RPL23AP34 PRR13P1 LIMS3 CATSPERE ECEL1 VAX2 RBKS AC131097.4 CFAP65 FAHD2CP KCNF1
SLC23A3 SNORC RP11-111H13.1 AC007283.4 CDK15 RMDN2 TRIM17 SNTG2 CIMIP2C UPP2 RPL15P3 CMTM8 KIF9 RP11-434D12.1 RP11-488L18.3 SLAMF1 PLCL2 PLB1 KRT8P15 HMGN2P20 DRC1 GPR75-ASB3 NHLH1 ICOS RPSAP26
RP11-495P10.10 DUSP5P1 RP11-724O16.1 OR7E91P TNFAIP6 TMEM198 AC097359.2 CHSY3 FCRLA CTD-2248H3.1 ABCG5 UBE2FP1 CCR5 DCLK3 MIX23P3 ACVR1C RP11-565J7.1 AC108938.5 MFSD2B TACR1 RPL18AP7 CCR2 FAM124B RPS7P1 PP2D1
FASLG AC109829.1 SNX25P1 HYAL1 NXPH2 VSX1 AC108463.2 FMO3 SLC35G2 MAP3K19 SEC16B PTPRVP UFC1 AC006461.2 GCKR ECEL1P2 CCDC192 RP11-763B22.3 AC073415.2 AC105402.3 ZNF501 RP11-565P22.6 OSGEPL1 ANXA2R FBLN7
GAREM2 STPG4 RP11-365O16.5 NBPF5P NRADDP FAM228A TLX2 ERFE AC008074.5 SLC6A1 FOXD1 SPMIP3 CCR1 LCE5A AC097523.1 AC016700.6 RP11-401N16.2 AXDND1 CCDC181 ZNF670 SIX2 RP11-562I5.1 PRLH FAM78B LMO7DN
RPSAP22 EMX1 RPL37A RP11-136C24.3 RP11-690I21.1 AC064836.3 FCF1P2 MTATP6P26 SYN2 GPN1 RGS18 RUFY4 RPL23AP23 PFN4 CD48 TSNAX-DISC1 AL513523.1 AL513523.2 MTCO1P17 LILRA6 TMEM169 ADH1C RBM44 ASS1P2 RP11-466F5.6
ZCWPW2 RP11-287D1.3 AC105402.2 ERICH2 RPL23AP36 SLC22A14 AC006994.3 CHCHD2P5 CD247 RP11-6L6.2 MPZ BTNL10P ZPBP2 ZIC1 HMGB1P3 LINC00431 AC110299.5 IFT70B ZIC4 FUCA1P1 AC007279.2 CDH9 DEMA1 RDH8 VIT
MTATP6P16 KRABD1 CYP26B1 HMGB1P31 IL18RAP AC094019.4 PCBP1 RP11-562I5.2 MTATP6P17 C3orf80 RP11-585F1.6 AC068279.3 CIMIP6 TMEM89 AC011742.3 MED28P3 RP11-348H3.2 SLC38A3 RP11-395P16.1 MTND4P23 MTND5P24 RPL23AP53 CRYBA2 RP11-497H16.7 LEFTY1
AGPS-DT MTCO2P16 IQCF1 AC009336.19 INKA1 AC121251.1 AC073410.1 PDCL3P6 AC013264.1 ARPC3P2 CHRND DPPA2P2 MTCO1P21 MTND3P2 RP11-739N20.3 DNAJC19P5 RP11-426K3.1 RP11-349N19.2 PCGF1 MTND5P35 SMARCE1P6 BST1 SLCO4C1 CYS1 HMGB1P27
RP11-52B19.10 RP11-1223D19.1 OR2W3 CYP4F29P GLYCTK CTA-253N17.1 DUTP6 RP11-456P18.2 MRLN FAM194C MTND5P25 RPL23AP1 RPS21P4 TPMTP2 AC140076.1 CR1 AC074117.13 SNX18P4 AC009060.2 RPS27 SPATA45 CCR9 RPS21P1 CROCC2 DNAJC27

Transcription factor: LBX2 (ladybird homeobox 2)
